GO term: ERBB4 signaling pathway
Species: Homo sapiens
Database: Gene Ontology annotations
Description: The series of molecular signals initiated by binding of a ligand to the tyrosine kinase receptor ERBB4 on the surface of a cell, and ending with the regulation of a downstream cellular process, e.g. transcription.
Identifier: GO:0038130
Synonyms: ERBB4 signalling pathway; HER4 signaling pathway; receptor tyrosine-protein kinase erbB-4 signaling pathway
Parent terms: is a ERBB signaling pathway
Child terms with annotated genes: ERBB2-ERBB4 signaling pathway (5); ERBB4-ERBB4 signaling pathway (5)
Aspect: biological process
Evidence codes: IBA biological aspect of ancestor; IDA direct assay; IEA electronic annotation

Genes annotated directly (4):
- ERBB4 (erb-b2 receptor tyrosine kinase 4): acts upstream of or within, IDA PMID:12466964; IDA PMID:9275162 | involved in, IDA PMID:12466964; IDA PMID:9275162; IEA
- NRG1 (neuregulin 1): acts upstream of or within, IDA PMID:28822966 | involved in, IDA PMID:15219672; IDA PMID:28822966; IBA
- NRG2 (neuregulin 2): involved in, IBA
- NRG3 (neuregulin 3): acts upstream of or within, IDA PMID:12466964 | involved in, IDA PMID:12466964; IBA; IEA

Further genes annotated to more specific terms (5):
- HBEGF (heparin binding EGF like growth factor)
- BTC (betacellulin)
- NRG4 (neuregulin 4)
- EREG (epiregulin)
- ERBB2 (erb-b2 receptor tyrosine kinase 2)
